AFDN (Homo sapiens): relations recorded in curated interaction databases

AFDN interacts with ABLIM2 (BioGRID) [PMID 33961781]; ABLIM3 (BioGRID) [PMID 33961781]; ADCY9 (BioGRID) [PMID 34079125]; ADGRL2 (BioGRID) [PMID 34079125]; AGAP1 (IntAct/BioGRID) [PMID 27173435]; AKAP3 (HPRD) [PMID 12446711]; ALG3 (HPRD) [PMID 10545207]; AMOTL1 (BioGRID) [PMID 34079125]; ANKRD26 (BioGRID) [PMID 34079125]; ANKRD34A (IntAct/BioGRID) [PMID 27173435]; APC (BioGRID) [PMID 34079125]; ARF6 (BioGRID) [PMID 35844135]; ARHGAP21 (BioGRID) [PMID 34079125]; ARHGAP29 (BioGRID) [PMID 34079125]; ARHGAP32 (BioGRID) [PMID 34079125]; ARHGAP39 (BioGRID) [PMID 34079125]; ARIH1 (BioGRID) [PMID 27565346]; ARL13B (BioGRID) [PMID 35844135]; ARL14 (BioGRID) [PMID 35844135]; ARL15 (BioGRID) [PMID 35844135]; ARL4C (BioGRID) [PMID 35844135]; ARRB2 (IntAct/BioGRID) [PMID 17620599]; ATP2B1 (BioGRID) [PMID 34079125]; BAP1 (BioGRID) [PMID 35446349]; BASP1 (BioGRID) [PMID 34079125].
AFDN interacts with BCAR1 (IntAct) [PMID 28007913]; BCR (IntAct/BioGRID/HPRD) [PMID 12808105, 17491594, 34079125]; BICD2 (BioGRID) [PMID 28718761]; BIRC3 (BioGRID) [PMID 30948266]; C1QTNF1 (BioGRID) [PMID 33961781]; C9orf78 (BioGRID) [PMID 35241646]; CAPZA2 (IntAct/BioGRID) [PMID 26496610]; CAV1 (BioGRID) [PMID 34079125]; CBY1 (IntAct/BioGRID) [PMID 27173435]; CCDC8 (BioGRID) [PMID 24711643]; CCDC85C (BioGRID) [PMID 34079125]; CCDC88A (BioGRID) [PMID 34079125]; CCDC88C (BioGRID) [PMID 34079125]; CCNF (BioGRID) [PMID 36114006]; CDC25B (IntAct/BioGRID) [PMID 27173435]; CDC42 (BioGRID) [PMID 31871319]; CDC42BPA (BioGRID) [PMID 34079125]; CDCA3 (BioGRID) [PMID 34079125]; CDH1 (BioGRID) [PMID 25468996]; CDK16 (IntAct/BioGRID) [PMID 27173435]; CEP131 (BioGRID) [PMID 34079125]; CEP152 (BioGRID) [PMID 34079125]; CEP192 (BioGRID) [PMID 34079125]; CEP89 (BioGRID) [PMID 34079125]; CEPT1 (IntAct/BioGRID) [PMID 28514442].
AFDN interacts with CFTR (IntAct) [PMID 36012204]; CGN (BioGRID) [PMID 34079125]; CGNL1 (BioGRID) [PMID 34079125]; CPNE2 (IntAct/BioGRID) [PMID 28514442, 33961781]; CPNE8 (BioGRID) [PMID 34079125]; CS (BioGRID) [PMID 34079125]; CTNNA1 (IntAct/BioGRID/HPRD) [PMID 11907041, 23750010, 34079125, 37381005]; CTNNB1 (BioGRID) [PMID 34079125]; CTNND1 (BioGRID) [PMID 34079125]; CUL4A (BioGRID) [PMID 32235678]; CUL7 (BioGRID) [PMID 24711643]; CXADR (BioGRID) [PMID 34079125]; CYP1A1 (IntAct/BioGRID) [PMID 26186194, 28514442, 33961781]; DBN1 (IntAct) [PMID 23750010]; DCAF15 (BioGRID) [PMID 31452512]; DCLK1 (IntAct/BioGRID) [PMID 27173435]; DENND1A (IntAct/BioGRID) [PMID 27173435]; DEPDC1B (BioGRID) [PMID 34079125]; DLG1 (BioGRID) [PMID 34079125]; DLG5 (BioGRID) [PMID 34079125]; DNMBP (BioGRID) [PMID 34079125]; DSC2 (BioGRID) [PMID 34079125]; DSCAM (IntAct) [PMID 35914814]; DSG2 (BioGRID) [PMID 34079125]; DST (BioGRID) [PMID 34079125].
AFDN interacts with DTNA (BioGRID) [PMID 34079125]; EFNB1 (BioGRID) [PMID 34079125]; EFNB2 (BioGRID) [PMID 34079125]; EFR3A (BioGRID) [PMID 34079125]; EFR3B (BioGRID) [PMID 34079125]; EGFR (BioGRID) [PMID 34079125]; EIF4E2 (IntAct/BioGRID) [PMID 27173435]; ENTR1 (BioGRID) [PMID 34079125]; EPB41L5 (BioGRID) [PMID 34079125]; EPHA2 (BioGRID) [PMID 34079125]; EPHA7 (BIND/IntAct/BioGRID/HPRD) [PMID 9707552, 34079125]; EPHB2 (BIND/IntAct/BioGRID/HPRD) [PMID 9707552]; EPHB3 (BIND/IntAct/BioGRID/HPRD) [PMID 9707552]; EPHB6 (BIND/IntAct/BioGRID/HPRD) [PMID 9707552]; ERBIN (BioGRID) [PMID 34079125]; ESR1 (IntAct/BioGRID) [PMID 31527615]; EZR (IntAct) [PMID 29568061]; F11R (BioGRID/HPRD) [PMID 10856295]; FAM110A (IntAct/BioGRID) [PMID 27173435]; FAM110B (IntAct/BioGRID) [PMID 27173435]; FAM131B (BioGRID) [PMID 34079125]; FAM171A1 (BioGRID) [PMID 34079125]; FAM171A2 (BioGRID) [PMID 34079125]; FAM171B (BioGRID) [PMID 34079125]; FAM53C (IntAct/BioGRID) [PMID 27173435].
AFDN interacts with FAM83B (BioGRID) [PMID 34079125]; FGF9 (IntAct/BioGRID) [PMID 28514442]; FGL1 (IntAct/BioGRID) [PMID 26186194, 28514442, 33961781]; FLOT2 (BioGRID) [PMID 34079125]; FN1 (IntAct/BioGRID) [PMID 19738201]; FRMD4B (BioGRID) [PMID 33961781, 34079125]; FRMD6 (BioGRID) [PMID 34079125]; FRS2 (BioGRID) [PMID 34079125]; FUOM (IntAct/BioGRID) [PMID 28514442]; GAB1 (BioGRID) [PMID 34079125]; GCC2 (BioGRID) [PMID 34079125]; GIGYF1 (IntAct/BioGRID) [PMID 27173435]; GNL2 (BioGRID) [PMID 33961781]; GOLGB1 (BioGRID) [PMID 34079125]; GRB2 (BioGRID) [PMID 21706016]; HDAC6 (BioGRID) [PMID 31264358]; HIF1AN (IntAct/BioGRID) [PMID 28514442]; HNRNPA1 (BioGRID) [PMID 22446626]; HORMAD2 (BioGRID) [PMID 33961781]; HRAS (IntAct/BioGRID/HPRD) [PMID 8557659, 10334923, 10922060, 30194290, 34591642]; HSPA2 (BioGRID) [PMID 33961781]; HSPA8 (BioGRID) [PMID 32687490]; ID2 (IntAct/BioGRID) [PMID 28514442]; ILDR2 (BioGRID) [PMID 34079125]; ITGA4 (BioGRID) [PMID 22623428].
AFDN interacts with ITGB1 (BioGRID) [PMID 34079125]; JAG1 (BioGRID/HPRD) [PMID 9707552]; JCAD (BioGRID) [PMID 34079125]; JUN (IntAct) [PMID 25609649]; JUP (BioGRID) [PMID 34079125]; KBTBD4 (BioGRID) [PMID 33417871]; KCNB2 (BioGRID) [PMID 34079125]; KCNK3 (IntAct) [PMID 36012204]; KCTD3 (IntAct/BioGRID) [PMID 27173435]; KIAA1217 (BioGRID) [PMID 34079125]; KIAA1671 (BioGRID) [PMID 34079125]; KIDINS220 (BioGRID) [PMID 34079125]; KIF13B (IntAct/BioGRID) [PMID 27173435]; KIF14 (BioGRID) [PMID 34079125]; KIRREL1 (BioGRID) [PMID 34079125]; KLHDC3 (IntAct/BioGRID) [PMID 28514442, 33961781]; KMT2A (BioGRID) [PMID 16239140]; KRAS (IntAct/BioGRID) [PMID 30194290, 34079125]; KSR1 (IntAct/BioGRID) [PMID 27173435]; LATS2 (BioGRID) [PMID 24255178, 34079125]; LGR4 (BioGRID) [PMID 24639526]; LIMA1 (IntAct/BioGRID) [PMID 27173435]; LLGL1 (BioGRID) [PMID 34079125]; LMO2 (IntAct/BioGRID/HPRD) [PMID 12067721]; LRFN1 (IntAct/BioGRID) [PMID 27173435].
AFDN interacts with LRRK2 (IntAct) [PMID 31046837]; LSR (BioGRID) [PMID 34079125]; LYN (BioGRID) [PMID 34079125]; LZTS1 (BioGRID) [PMID 34079125]; LZTS2 (BioGRID) [PMID 29395067, 34079125]; MACF1 (BioGRID) [PMID 34079125]; MAGI1 (IntAct/BioGRID) [PMID 27173435, 34079125]; MAP4K4 (BioGRID) [PMID 34079125]; MAPT (IntAct) [PMID 35063084]; MARCKS (BioGRID) [PMID 34079125]; MARK2 (BioGRID) [PMID 34079125]; MARK3 (BioGRID) [PMID 34079125]; MEN1 (BioGRID) [PMID 16239140]; MINK1 (BioGRID) [PMID 34079125]; MLLT6 (BioGRID) [PMID 34079125]; MPHOSPH9 (BioGRID) [PMID 34079125]; MRAS (IntAct/HPRD) [PMID 10446149]; MRPS11 (IntAct/BioGRID) [PMID 28514442]; MTUS2 (IntAct/BioGRID) [PMID 28514442]; MYC (BioGRID) [PMID 29467282]; NAA38 (BioGRID) [PMID 26344197]; NCK2 (IntAct/BioGRID) [PMID 26186194, 28514442, 33961781]; NECTIN1 (IntAct/BioGRID/HPRD) [PMID 10225955, 15811349]; NECTIN2 (IntAct/BioGRID/HPRD) [PMID 10225955, 10617658, 10733589, 15811349, 23750010, 34079125]; NECTIN3 (IntAct/BioGRID/HPRD) [PMID 10744716, 11024295, 15811349].
AFDN interacts with NECTIN4 (IntAct/HPRD) [PMID 11544254, 15811349]; NHSL3 (BioGRID) [PMID 33961781]; NIBAN2 (BioGRID) [PMID 34079125]; NIN (BioGRID) [PMID 34079125]; NOTCH2 (BioGRID) [PMID 26344197, 34079125]; NR2C2 (BioGRID) [PMID 26344197]; NRAS (IntAct/BioGRID) [PMID 12808105, 30194290]; NRXN1 (BioGRID) [PMID 9707552]; NRXN2 (BioGRID/HPRD) [PMID 9707552]; NRXN3 (BioGRID/HPRD) [PMID 9707552]; NTRK1 (BioGRID) [PMID 25921289]; NUMB (BioGRID) [PMID 34079125]; NUP35 (BioGRID) [PMID 24927568]; OBSL1 (BioGRID) [PMID 24711643]; OCLN (BioGRID) [PMID 34079125]; OFD1 (BioGRID) [PMID 34079125]; PAK4 (BioGRID) [PMID 34079125]; PAK6 (BioGRID) [PMID 34079125]; PALS1 (IntAct) [PMID 33864728]; PARD3 (BioGRID) [PMID 34079125]; PATJ (BioGRID) [PMID 34079125]; PCDH7 (BioGRID) [PMID 34079125]; PEAK1 (BioGRID) [PMID 34079125]; PFN1 (BioGRID/HPRD) [PMID 10922060]; PHACTR4 (BioGRID) [PMID 34079125].
AFDN interacts with PHLDB2 (BioGRID) [PMID 34079125]; PICK1 (HPRD) [PMID 15811349]; PKHD1 (BioGRID) [PMID 34079125]; PKP2 (BioGRID) [PMID 34079125]; PKP4 (BioGRID) [PMID 34079125]; PLCH1 (BioGRID) [PMID 34079125]; PLEKHA1 (BioGRID) [PMID 34079125]; PLEKHA5 (BioGRID) [PMID 34079125]; PLEKHA7 (BioGRID) [PMID 34079125]; PPFIBP1 (BioGRID) [PMID 34079125]; PPP1R13B (BioGRID) [PMID 34079125]; PPP1R9A (BioGRID) [PMID 34079125]; PRICKLE3 (IntAct/BioGRID) [PMID 28514442]; PRKN (BioGRID) [PMID 23393160]; PRNP (IntAct/BioGRID) [PMID 29791485]; PSMD1 (BioGRID) [PMID 34079125]; PTPN13 (BioGRID) [PMID 34079125]; PTPN14 (BioGRID) [PMID 34079125]; PTPRU (BioGRID) [PMID 28675297]; RAB3IP (IntAct/BioGRID) [PMID 27173435]; RALGDS (HPRD) [PMID 10545207]; RAP1A (BioGRID/HPRD) [PMID 10922060]; RAP1GAP (BioGRID/HPRD) [PMID 12590145]; RAP2A (BioGRID/HPRD) [PMID 10224125, 33961781]; RASAL2 (BioGRID) [PMID 34079125].
AFDN interacts with RASSF8 (BioGRID) [PMID 34079125]; RHOB (BioGRID) [PMID 34079125]; RICTOR (BioGRID) [PMID 35973513]; RIN1 (BioGRID) [PMID 10545207]; RIT1 (IntAct/BioGRID) [PMID 10545207]; RIT2 (HPRD) [PMID 10545207]; RNF146 (BioGRID) [PMID 27521426]; RNF4 (BioGRID) [PMID 29180619]; ROCK1 (BioGRID) [PMID 34079125]; ROR2 (BioGRID) [PMID 34079125]; RPL35A (BioGRID) [PMID 33961781]; RRAS (HPRD) [PMID 10224125]; RRAS2 (BioGRID/HPRD) [PMID 11788587]; S100A9 (IntAct) [PMID 28152021]; SCRIB (BioGRID) [PMID 34079125]; SDK1 (BioGRID) [PMID 34079125]; SDK2 (BioGRID) [PMID 34079125]; SEC62 (BioGRID) [PMID 32788342]; SENP3 (BioGRID) [PMID 33961781]; SFN (IntAct) [PMID 36931259]; SH3PXD2A (IntAct/BioGRID) [PMID 27173435]; SHB (BioGRID) [PMID 34079125]; SHROOM1 (BioGRID) [PMID 34079125]; SHROOM3 (BioGRID) [PMID 34079125]; SIPA1L1 (IntAct/BioGRID) [PMID 27173435, 34079125].
AFDN interacts with SIPA1L2 (BioGRID) [PMID 34079125]; SIPA1L3 (BioGRID) [PMID 34079125]; SIRT7 (BioGRID) [PMID 22586326]; SLC12A2 (BioGRID) [PMID 34079125]; SLC19A1 (BioGRID) [PMID 34079125]; SLC1A5 (BioGRID) [PMID 34079125]; SLC38A1 (BioGRID) [PMID 34079125]; SLC38A2 (BioGRID) [PMID 34079125]; SLC3A2 (BioGRID) [PMID 34079125]; SLC4A7 (BioGRID) [PMID 34079125]; SLC6A15 (BioGRID) [PMID 34079125]; SLC6A8 (BioGRID) [PMID 34079125]; SLC7A5 (BioGRID) [PMID 34079125]; SMAD2 (BIND/IntAct/BioGRID/HPRD) [PMID 15231748]; SNAP23 (BioGRID) [PMID 34079125]; SNX27 (BioGRID) [PMID 34315543]; SOCS6 (BioGRID) [PMID 28883622]; SORBS1 (BioGRID/HPRD) [PMID 10085297, 34079125]; SORBS2 (BioGRID/HPRD) [PMID 10521485]; SORBS3 (BioGRID) [PMID 33961781]; SPECC1 (BioGRID) [PMID 34079125]; SRC (IntAct) [PMID 17491594]; SRGAP2 (IntAct/BioGRID) [PMID 27173435]; SRSF12 (IntAct/BioGRID) [PMID 27173435]; SSUH2 (BioGRID) [PMID 33961781].
AFDN interacts with SSX2IP (BioGRID) [PMID 12446711]; SYDE1 (IntAct/BioGRID) [PMID 27173435]; TBC1D25 (IntAct/BioGRID) [PMID 27173435]; TCHP (BioGRID) [PMID 34079125]; TESK2 (IntAct/BioGRID) [PMID 27173435]; TIPARP (BioGRID) [PMID 35439318]; TJP1 (IntAct/BioGRID/HPRD) [PMID 10334923, 23750010, 34079125]; TJP2 (BioGRID) [PMID 34079125]; TMEM184A (IntAct/BioGRID) [PMID 28514442]; TMF1 (BioGRID) [PMID 34079125]; TNRC6A (BioGRID) [PMID 34079125]; TNRC6B (BioGRID) [PMID 34079125]; TP53BP2 (BioGRID) [PMID 34079125]; TPGS1 (BioGRID) [PMID 34079125]; TRIM25 (BioGRID) [PMID 29117863]; TRIM67 (BioGRID) [PMID 36215168]; TRIP11 (BioGRID) [PMID 34079125]; TXNL1 (BioGRID) [PMID 34079125]; USP21 (IntAct/BioGRID) [PMID 27173435]; USP54 (BioGRID) [PMID 34079125]; USP6NL (BioGRID) [PMID 34079125]; USP9X (BioGRID/HPRD) [PMID 9722616, 10620020]; UTRN (BioGRID) [PMID 34079125]; VANGL1 (BioGRID) [PMID 34079125]; VANGL2 (BioGRID) [PMID 34079125].
AFDN interacts with VCAM1 (IntAct/BioGRID) [PMID 19738201, 22623428]; WDR5 (BioGRID) [PMID 33022573]; WDR6 (BioGRID) [PMID 34079125]; XPR1 (BioGRID) [PMID 34079125]; YES1 (BioGRID) [PMID 34079125]; YKT6 (BioGRID) [PMID 34079125]; YWHAB (IntAct/BioGRID/HPRD) [PMID 15324660, 17353931, 28514442, 33961781, 35271311, 36931259]; YWHAE (IntAct/BioGRID) [PMID 17979178, 35271311, 36931259]; YWHAG (IntAct/BioGRID/HPRD) [PMID 15324660, 17353931, 28514442, 33961781, 35271311, 36931259]; YWHAH (IntAct/BioGRID) [PMID 17979178, 28514442, 33961781, 35271311, 36931259]; YWHAQ (IntAct/BioGRID) [PMID 17353931, 23444366, 36931259]; YWHAZ (IntAct/BioGRID) [PMID 15161933, 35271311, 36931259]; ZBTB18 (IntAct) [PMID 35800763]; ZBTB21 (IntAct/BioGRID) [PMID 27173435]; ZDHHC5 (BioGRID) [PMID 34079125]; ZNF382 (BioGRID) [PMID 33961781]; ZNF638 (IntAct/BioGRID) [PMID 27173435]; ZRANB1 (BioGRID) [PMID 35944360].
AFDN is in a complex with CTNNB1 (CORUM) [PMID 26568295].